Host cell receptor for virus entry
Homo sapiens, Human Protein Atlas

Genes (73):
- ACE2 (angiotensin converting enzyme 2)
- ANPEP (alanyl aminopeptidase, membrane)
- AXL (AXL receptor tyrosine kinase)
- BSG (basigin (Ok blood group))
- CCR5 (C-C motif chemokine receptor 5)
- CD209 (CD209 molecule)
- CD4 (CD4 molecule)
- CD46 (CD46 molecule)
- CD55 (CD55 molecule (Cromer blood group))
- CD80 (CD80 molecule)
- CD81 (CD81 molecule)
- CD86 (CD86 molecule)
- CDHR3 (cadherin related family member 3)
- CDK1 (cyclin dependent kinase 1)
- CLDN1 (claudin 1)
- CLDN6 (claudin 6)
- CLDN9 (claudin 9)
- CLEC4G (C-type lectin domain family 4 member G)
- CLEC4M (C-type lectin domain family 4 member M)
- CLEC5A (C-type lectin domain containing 5A)
- CR1 (complement C3b/C4b receptor 1 (Knops blood group))
- CR2 (complement C3d receptor 2)
- CXADR (CXADR cell adhesion molecule)
- CXCR4 (C-X-C motif chemokine receptor 4)
- DAG1 (dystroglycan 1)
- EFNB2 (ephrin B2)
- EFNB3 (ephrin B3)
- EGFR (epidermal growth factor receptor)
- EPHA2 (EPH receptor A2)
- F11R (F11 receptor)
- GYPA (glycophorin A (MNS blood group))
- HAVCR1 (hepatitis A virus cellular receptor 1)
- HSPA1A (heat shock protein family A (Hsp70) member 1A)
- HSPA1B (heat shock protein family A (Hsp70) member 1B)
- HTR2A (5-hydroxytryptamine receptor 2A)
- ICAM1 (intercellular adhesion molecule 1)
- IDE (insulin degrading enzyme)
- ITGA2 (integrin subunit alpha 2)
- ITGA5 (integrin subunit alpha 5)
- ITGAV (integrin subunit alpha V)
- ITGB1 (integrin subunit beta 1)
- ITGB3 (integrin subunit beta 3)
- ITGB5 (integrin subunit beta 5)
- ITGB6 (integrin subunit beta 6)
- ITGB7 (integrin subunit beta 7)
- LAMP1 (lysosome associated membrane protein 1)
- LDLR (low density lipoprotein receptor)
- MOG (myelin oligodendrocyte glycoprotein)
- MRC1 (mannose receptor C-type 1)
- MYH10 (myosin heavy chain 10)
- MYH9 (myosin heavy chain 9)
- NCAM1 (neural cell adhesion molecule 1)
- NECTIN1 (nectin cell adhesion molecule 1)
- NECTIN2 (nectin cell adhesion molecule 2)
- NECTIN4 (nectin cell adhesion molecule 4)
- NPC1 (NPC intracellular cholesterol transporter 1)
- PLSCR1 (phospholipid scramblase 1)
- PVR (PVR cell adhesion molecule)
- RPSA (ribosomal protein SA)
- SCARB1 (scavenger receptor class B member 1)
- SCARB2 (scavenger receptor class B member 2)
- SELPLG (selectin P ligand)
- SLAMF1 (signaling lymphocytic activation molecule family member 1)
- SLC10A1 (solute carrier family 10 member 1)
- SLC1A5 (solute carrier family 1 member 5)
- SLC20A2 (solute carrier family 20 member 2)
- SLC3A2 (solute carrier family 3 member 2)
- SLC52A1 (solute carrier family 52 member 1)
- SLC52A2 (solute carrier family 52 member 2)
- TFRC (transferrin receptor)
- TNFRSF14 (TNF receptor superfamily member 14)
- TNFRSF4 (TNF receptor superfamily member 4)
- TYRO3 (TYRO3 protein tyrosine kinase)
